Compound: EPHEDRINE SULFATE
Species: Homo sapiens
Database: DSigDB
Evidence: text mining of abstracts

Genes named with it (8):
- IL13 (interleukin 13): PMID 25024716, 22196768, 23791513, 21277510, 24123121, 23391674
- BBS9 (Bardet-Biedl syndrome 9): PMID 22352390, 21678457, 21800548, 20650805, 19954915, 23600228
- ARSA (arylsulfatase A): PMID 21863617, 21804702, 22828556, 21642644, 22179922, 20868963
- GALP (galanin like peptide): PMID 20496016, 21491578, 23953618, 24123121, 23699678, 24260733
- CYREN (cell cycle regulator of NHEJ): PMID 20480179, 23580119, 21159718, 23665263, 23514274, 22914231
- PGAP1 (post-GPI attachment to proteins inositol deacylase 1): PMID 21890887, 24348291, 22609644, 21857520, 20976505, 20803855
- DOK7 (docking protein 7): PMID 23278577, 23219351, 20012313, 20458068, 24425145, 24425145
- GCK (glucokinase): PMID 22464995, 22869497, 22919558, 22220977, 22065275
